Organism: Xenopus tropicalis
Source: Gene Ontology annotations
Aspect: biological process
Evidence codes: IBA biological aspect of ancestor; IEA electronic annotation

Genes annotated directly (7):
- ak1 (adenylate kinase 1): acts upstream of or within, IEA
- ak2 (adenylate kinase 2): acts upstream of or within, IEA
- ak3 (adenylate kinase 3): acts upstream of or within, IEA | involved in, IBA
- ak4 (adenylate kinase 4): acts upstream of or within, IEA | involved in, IBA
- ampd1 (adenosine monophosphate deaminase 1): involved in, IBA
- ampd2 (adenosine monophosphate deaminase 2): involved in, IBA
- ampd3 (adenosine monophosphate deaminase 3): involved in, IBA

Further genes annotated to more specific terms (9):
adss1, aprtl, adss2, nudt2, LOC100145149, adk, adsl, nt5e, aprt

GO term: AMP metabolic process
The chemical reactions and pathways involving AMP, adenosine monophosphate.
Identifier: GO:0046033
Synonyms: AMP metabolism
Parent terms: is a purine ribonucleotide metabolic process; is a purine ribonucleoside monophosphate metabolic process
Child terms with annotated genes: AMP biosynthetic process (8); AMP catabolic process (1)
